Organism: Caenorhabditis elegans
Source: WormEnrichr library Coexpression Predicted GO Biological Process 2018
Set type: genes predicted for the term from their co-expression with genes already linked to it

Genes (157):
ubc-16, galt-1, dnj-21, hlh-6, F25H9.7, mxl-1, unc-86, nphp-1, popl-5, gtf-2A2, cic-1, mrpl-23, tmem-218, taf-13, ztf-3, arl-3, crls-1, tbx-2, unc-3, dma-1, nxt-1, bbs-2, che-13, clhm-1, mrpl-13,
rfk-1, acl-9, trpp-6, trpp-1, mutd-1, che-2, fax-1, cfap-20, sgn-1, C11D2.7, swt-4, frh-1, snap-29, twf-2, unc-14, lpd-8, F44E2.6, ift-20, osm-6, lgc-28, idi-1, tomm-7, Y71F9AR.2, mksr-2, tpk-1,
sfrp-1, pst-2, dhhc-4, acl-11, lin-11, unc-38, R05G6.5, unc-42, cav-2, josd-1, his-41, trpp-5, ubh-2, lim-7, tmem-208, mrpl-10, cka-2, atg-13, mps-2, C56G2.4, rgs-1, tba-6, sir-2.4, prx-14, aptf-1,
nstp-1, Y54G11A.9, blos-2, ric-19, ndx-4, sftd-3, inpp-1, mdt-20, atg-5, sand-1, dyf-18, F25G6.8, F45G2.9, ceh-34, clk-1, osm-12, mals-1, jbts-14, lim-4, W09G3.8, daf-10, blos-4, cup-15, C49H3.4, rab-35,
ast-1, Y55F3AM.9, mif-3, K07C11.10, mls-1, bus-18, hpr-9, mdt-10, Y57G11C.33, bus-17, hlh-13, mrps-11, tin-10, arch-1, F26D11.1, rpb-9, exos-7, F48F7.3, Y74C10AL.2, daf-19, mks-3, mrpl-41, rnf-5, unc-69, nstp-10,
gpa-9, ifta-2, sorf-1, bro-1, ift-74, nfyc-1, ehn-3, arl-1, mrps-21, lgc-20, calf-1, bbs-8, arl-5, trpp-3, mtp-18, ces-1, T09F5.1, sol-1, mksr-1, immp-2, tmem-231, xbx-1, F26E4.3, ZK792.7, ceh-31,
cope-1, dyf-1, srh-25, cni-1, bbs-1, dhhc-11, nuaf-3

Gene list: ubiquitin-dependent protein catabolic process via the multivesicular body sorting pathway (GO:0043162)
